# cadherin binding involved in cell-cell adhesion

Organism: Mus musculus
Source: Gene Ontology annotations
Aspect: molecular function
Evidence codes: IBA biological aspect of ancestor; IEA electronic annotation; IPI physical interaction; ISO sequence orthology

Any cadherin binding that occurs as part of the process of cell-cell adhesion.

Genes annotated directly (4):
- Cdh9 (cadherin 9): enables, IPI with UniProtKB:P70407 PMID:21867881
- Cttn (cortactin): enables, ISO
- Epcam (epithelial cell adhesion molecule): enables, IBA; ISO
- Ppp1ca (protein phosphatase 1 catalytic subunit alpha): enables, IEA; ISO

Identifier: GO:0098641
Parent terms: is a cadherin binding; is a cell-cell adhesion mediator activity
